Organism: Xenopus laevis
Source: Alliance of Genome Resources disease annotations
Evidence codes: IEA electronic annotation

Associated genes (83):
- pik3c2a.L (phosphatidylinositol-4-phosphate 3-kinase catalytic subunit type 2 alpha L homeolog): implicated via orthology, IEA based on PIK3C2A (Hsa)
- ctdp1.L (CTD phosphatase subunit 1 L homeolog): implicated via orthology, IEA based on CTDP1 (Hsa)
- sod1.S (superoxide dismutase 1 S homeolog): implicated via orthology, IEA based on SOD1 (Hsa)
- bfsp2.L (beaded filament structural protein 2 L homeolog): implicated via orthology, IEA based on BFSP2 (Hsa)
- sod1.L (superoxide dismutase 1 L homeolog): implicated via orthology, IEA based on SOD1 (Hsa)
- aldh18a1.L (aldehyde dehydrogenase 18 family member A1 L homeolog): implicated via orthology, IEA based on ALDH18A1 (Hsa)
- p3h2.S (prolyl 3-hydroxylase 2 S homeolog): implicated via orthology, IEA based on P3H2 (Hsa)
- crybb1.S (crystallin beta B1 S homeolog): implicated via orthology, IEA based on CRYBB1 (Hsa)
- pank4.S (pantothenate kinase 4 S homeolog): implicated via orthology, IEA based on PANK4 (Hsa)
- xylt2.L (xylosyltransferase II L homeolog): implicated via orthology, IEA based on XYLT2 (Hsa)
- gcnt2.2.L (glucosaminyl (N-acetyl) transferase 2 (I blood group), gene 2 L homeolog): implicated via orthology, IEA based on GCNT2 (Hsa)
- gstt1.L (glutathione S-transferase theta 1 L homeolog): implicated via orthology, IEA based on GSTT1 (Hsa)
- pank4.L (pantothenate kinase 4 L homeolog): implicated via orthology, IEA based on PANK4 (Hsa)
- fgf2.L (fibroblast growth factor 2 L homeolog): marker via orthology, IEA based on FGF2 (Hsa)
- bfsp2.S (beaded filament structural protein 2 S homeolog): implicated via orthology, IEA based on BFSP2 (Hsa)
- jam3.S (junctional adhesion molecule 3 S homeolog): implicated via orthology, IEA based on JAM3 (Hsa)
- mip.S (major intrinsic protein of lens fiber S homeolog): implicated via orthology, IEA based on MIP (Hsa)
- cryba1.2.S (crystallin beta A1 gene 2 S homeolog): implicated via orthology, IEA based on CRYBA1 (Hsa)
- akr1b1.L (aldo-keto reductase family 1, member B1 (aldose reductase) L homeolog): implicated via orthology, IEA based on AKR1B1 (Hsa)
- lim2.S (lens intrinsic membrane protein 2 S homeolog): implicated via orthology, IEA based on LIM2 (Hsa)
- slc33a1.S (solute carrier family 33 (acetyl-CoA transporter), member 1 S homeolog): implicated via orthology, IEA based on SLC33A1 (Hsa)
- gsr.L (glutathione reductase L homeolog): marker via orthology, IEA based on GSR (Hsa)
- p3h2.L (prolyl 3-hydroxylase 2 L homeolog): implicated via orthology, IEA based on P3H2 (Hsa)
- gstm1.S (glutathione S-transferase mu 1 S homeolog): implicated via orthology, IEA based on GSTM1 (Hsa)
- pitx3.L (paired like homeodomain 3 L homeolog): implicated via orthology, IEA based on PITX3 (Hsa)
- crybb2.L (crystallin beta B2 L homeolog): implicated via orthology, IEA based on CRYBB2 (Hsa)
- pik3c2a.S (phosphatidylinositol-4-phosphate 3-kinase catalytic subunit type 2 alpha S homeolog): implicated via orthology, IEA based on PIK3C2A (Hsa)
- nop10.S (NOP10 ribonucleoprotein S homeolog): implicated via orthology, IEA based on NOP10 (Hsa)
- fas.S (Fas cell surface death receptor S homeolog): marker via orthology, IEA based on FAS (Hsa)
- gja8.S (gap junction protein alpha 8 S homeolog): implicated via orthology, IEA based on GJA8 (Hsa)
- mthfr.S (methylenetetrahydrofolate reductase (NAD(P)H) S homeolog): implicated via orthology, IEA based on MTHFR (Hsa)
- maf.S (v-maf avian musculoaponeurotic fibrosarcoma oncogene homolog S homeolog): implicated via orthology, IEA based on MAF (Hsa)
- med27.L (mediator complex subunit 27 L homeolog): implicated via orthology, IEA based on MED27 (Hsa)
- cryba1.2.L (crystallin beta A1 gene 2 L homeolog): implicated via orthology, IEA based on CRYBA1 (Hsa)
- cat.2.L (catalase, gene 2 L homeolog): marker via orthology, IEA based on CAT (Hsa)
- hsf4.S (heat shock transcription factor 4 S homeolog): implicated via orthology, IEA based on HSF4 (Hsa)
- cat.L (catalase, gene 1 L homeolog): marker via orthology, IEA based on CAT (Hsa)
- bcor.S (BCL6 corepressor S homeolog): implicated via orthology, IEA based on BCOR (Hsa)
- b2m.S (beta-2-microglobulin S homeolog): marker via orthology, IEA based on B2M (Hsa)
- med27.S (mediator complex subunit 27 S homeolog): implicated via orthology, IEA based on MED27 (Hsa)
- far1.S (fatty acyl-CoA reductase 1 S homeolog): implicated via orthology, IEA based on FAR1 (Hsa)
- nfe2l2.S (NFE2 like bZIP transcription factor 2 S homeolog): implicated via orthology, IEA based on NFE2L2 (Hsa)
- ctdp1.S (CTD phosphatase subunit 1 S homeolog): implicated via orthology, IEA based on CTDP1 (Hsa)
- pax6.L (paired box 6 L homeolog): implicated via orthology, IEA based on PAX6 (Hsa)
- gfer.L (growth factor, augmenter of liver regeneration L homeolog): implicated via orthology, IEA based on GFER (Hsa)
- cryba1.L (crystallin beta A1 L homeolog): implicated via orthology, IEA based on CRYBA1 (Hsa)
- gcnt2.2.S (glucosaminyl (N-acetyl) transferase 2 (I blood group), gene 2 S homeolog): implicated via orthology, IEA based on GCNT2 (Hsa)
- galk1.L (galactokinase 1 L homeolog): implicated via orthology, IEA based on GALK1 (Hsa)
- arl2.L (ARF like GTPase 2 L homeolog): implicated via orthology, IEA based on ARL2 (Hsa)
- lim2.L (lens intrinsic membrane protein 2 L homeolog): implicated via orthology, IEA based on LIM2 (Hsa)
- trpm3.S (transient receptor potential cation channel, subfamily M, member 3 S homeolog): implicated via orthology, IEA based on TRPM3 (Hsa)
- slc33a1.L (solute carrier family 33 (acetyl-CoA transporter), member 1 L homeolog): implicated via orthology, IEA based on SLC33A1 (Hsa)
- far1.L (fatty acyl-CoA reductase 1 L homeolog): implicated via orthology, IEA based on FAR1 (Hsa)
- pitx3.S (paired like homeodomain 3 S homeolog): implicated via orthology, IEA based on PITX3 (Hsa)
- gja3.S (gap junction protein alpha 3 S homeolog): implicated via orthology, IEA based on GJA3 (Hsa)
- trpm3.L (transient receptor potential cation channel, subfamily M, member 3 L homeolog): implicated via orthology, IEA based on TRPM3 (Hsa)
- cat.2.S (catalase, gene 2 S homeolog): marker via orthology, IEA based on CAT (Hsa)
- maf.L (v-maf avian musculoaponeurotic fibrosarcoma oncogene homolog L homeolog): implicated via orthology, IEA based on MAF (Hsa)
- jam3.L (junctional adhesion molecule 3 L homeolog): implicated via orthology, IEA based on JAM3 (Hsa)
- cat.3.S (catalase, gene 3 S homeolog): marker via orthology, IEA based on CAT (Hsa)
- akr1b1.S (aldo-keto reductase family 1, member B1 (aldose reductase) S homeolog): implicated via orthology, IEA based on AKR1B1 (Hsa)
- hsf4.L (heat shock transcription factor 4 L homeolog): implicated via orthology, IEA based on HSF4 (Hsa)
- crybb2.S (crystallin beta B2 S homeolog): implicated via orthology, IEA based on CRYBB2 (Hsa)
- mthfr.L (methylenetetrahydrofolate reductase (NAD(P)H) L homeolog): implicated via orthology, IEA based on MTHFR (Hsa)
- ogg1.L (8-oxoguanine DNA glycosylase L homeolog): implicated via orthology, IEA based on OGG1 (Hsa)
- nop10.L (NOP10 ribonucleoprotein L homeolog): implicated via orthology, IEA based on NOP10 (Hsa)
- crybb1.L (crystallin beta B1 L homeolog): implicated via orthology, IEA based on CRYBB1 (Hsa)
- mmp3.L (matrix metallopeptidase 3 L homeolog): marker via orthology, IEA based on MMP3 (Hsa)
- nfe2l2.L (NFE2 like bZIP transcription factor 2 L homeolog): implicated via orthology, IEA based on NFE2L2 (Hsa)
- tkfc.S (triokinase/FMN cyclase S homeolog): implicated via orthology, IEA based on TKFC (Hsa)
- bcor.L (BCL6 corepressor L homeolog): implicated via orthology, IEA based on BCOR (Hsa)
- supt7l.L (SPT7 like, STAGA complex gamma subunit): implicated via orthology, IEA based on SUPT7L (Hsa)
- galt.S (galactose-1-phosphate uridylyltransferase S homeolog): implicated via orthology, IEA based on GALT (Hsa)
- mip.L (major intrinsic protein of lens fiber L homeolog): implicated via orthology, IEA based on MIP (Hsa)
- pax6.S (paired box 6 S homeolog): implicated via orthology, IEA based on PAX6 (Hsa)
- dkc1.L (dyskeratosis congenita 1, dyskerin L homeolog): implicated via orthology, IEA based on DKC1 (Hsa)
- lss.S (lanosterol synthase (2,3-oxidosqualene-lanosterol cyclase) S homeolog): implicated via orthology, IEA based on LSS (Hsa)
- b2m.L (beta-2-microglobulin L homeolog): marker via orthology, IEA based on B2M (Hsa)
- gja3.L (gap junction protein alpha 3 L homeolog): implicated via orthology, IEA based on GJA3 (Hsa)
- fgf2.S (fibroblast growth factor 2 S homeolog): marker via orthology, IEA based on FGF2 (Hsa)
- supt7l.S (SPT7 like, STAGA complex gamma subunit): implicated via orthology, IEA based on SUPT7L (Hsa)
- cat.3.L (catalase, gene 3 L homeolog): marker via orthology, IEA based on CAT (Hsa)
- gja8.L (gap junction protein alpha 8 L homeolog): implicated via orthology, IEA based on GJA8 (Hsa)

Further genes annotated to more specific terms (67):
- abhd12.L (abhydrolase domain containing 12 L homeolog)
- abhd12.S (abhydrolase domain containing 12 S homeolog)
- agk.L (acylglycerol kinase L homeolog)
- agk.S (acylglycerol kinase S homeolog)
- atm.L (ATM serine/threonine kinase L homeolog)
- bfsp1.L (beaded filament structural protein 1 L homeolog)
- chmp4b.L (charged multivesicular body protein 4B L homeolog)
- chmp4b.S (charged multivesicular body protein 4B S homeolog)
- clpb.L (ClpB family mitochondrial disaggregase L homeolog)
- cryaa.L (crystallin alpha A L homeolog)
- cryaa.S (crystallin alpha A S homeolog)
- cryab.L (crystallin alpha B L homeolog)
- cryab.S (crystallin alpha B S homeolog)
- cryba2.S (crystallin beta A2 S homeolog)
- cryba4.L (crystallin beta A4 L homeolog)
- cryba4.S (crystallin beta A4 S homeolog)
- crybb3.L (crystallin beta B3 L homeolog)
- crybb3.S (crystallin beta B3 S homeolog)
- dnmbp.L (dynamin binding protein L homeolog)
- dnmbp.S (dynamin binding protein S homeolog)
- epg5.L (ectopic P-granules autophagy protein 5 homolog L homeolog)
- epha2.L (EPH receptor A2 L homeolog)
- epha2.S (EPH receptor A2 S homeolog)
- ercc1.L (excision repair cross-complementation group 1 L homeolog)
- ercc2.L (excision repair cross-complementation group 2 L homeolog)
- foxe3.L (forkhead box E3 L homeolog)
- foxe3.S (forkhead box E3 S homeolog)
- fto.L (FTO alpha-ketoglutarate dependent dioxygenase L homeolog)
- gemin4.L (gem nuclear organelle associated protein 4 L homeolog)
- gls.L (glutaminase L homeolog)
- gls.S (glutaminase S homeolog)
- gstp1.L (glutathione S-transferase pi 1 L homeolog)
- hycc1.L (hyccin PI4KA lipid kinase complex subunit 1 L homeolog)
- hycc1.S (hyccin PI4KA lipid kinase complex subunit 1 S homeolog)
- inpp5k.L (inositol polyphosphate-5-phosphatase K L homeolog)
- ints1.L (integrator complex subunit 1 L homeolog)
- itm2b.L (integral membrane protein 2B L homeolog)
- nhs.L (NHS actin remodeling regulator L homeolog)
- nhs.S (NHS actin remodeling regulator S homeolog)
- opa3.L (optic atrophy 3 (autosomal recessive, with chorea and spastic paraplegia) L homeolog)
- opa3.S (optic atrophy 3 (autosomal recessive, with chorea and spastic paraplegia) S homeolog)
- rab18.L (RAB18, member RAS oncogene family L homeolog)
- rab18.S (RAB18, member RAS oncogene family S homeolog)
- rab3gap1.L (RAB3 GTPase activating protein catalytic subunit 1 L homeolog)
- rab3gap1.S (RAB3 GTPase activating protein catalytic subunit 1 S homeolog)
- rab3gap2.L (RAB3 GTPase activating non-catalytic protein subunit 2 L homeolog)
- sipa1l3.L (signal induced proliferation associated 1 like 3 L homeolog)
- sipa1l3.S (signal induced proliferation associated 1 like 3 S homeolog)
- sirt1.L (sirtuin 1 L homeolog)
- sirt1.S (sirtuin 1 S homeolog)
- slc16a12.L (solute carrier family 16 member 12 L homeolog)
- slc16a12.S (solute carrier family 16 member 12 S homeolog)
- srd5a3.L (steroid 5 alpha-reductase 3 L homeolog)
- srd5a3.S (steroid 5 alpha-reductase 3 S homeolog)
- tbc1d20.L (TBC1 domain family member 20 L homeolog)
- tbc1d20.S (TBC1 domain family member 20 S homeolog)
- tdrd7.L (tudor domain containing 7 L homeolog)
- unc45b.L (unc-45 myosin chaperone B L homeolog)
- unc45b.S (unc-45 myosin chaperone B S homeolog)
- vim.2.L (vimentin, gene 2 L homeolog)
- vim.L (vimentin L homeolog)
- vim.S (vimentin S homeolog)
- wfs1.L (Wolfram syndrome 1 (wolframin) L homeolog)
- wfs1.S (Wolfram syndrome 1 (wolframin) S homeolog)
- wrn.L (Werner syndrome, RecQ helicase-like L homeolog)
- xrcc1.L (X-ray repair complementing defective repair in Chinese hamster cells 1 L homeolog)
- xrcc1.S (X-ray repair complementing defective repair in Chinese hamster cells 1 S homeolog)

Disease: cataract
A lens disease characterized by clouding of the lens inside the eye which leads to a decrease in vision.
Identifier: DOID:83
Synonyms: cataracts; Lens Opacification; lens opacities; lens opacity; membranous cataract; membranous cataracts
Parent terms: is a monogenic disease; is a lens disease
Child terms with annotated genes: Kahrizi syndrome (2); Warburg micro syndrome (7); Vici syndrome (1); Nance-Horan syndrome (2); hypomyelinating leukodystrophy 5 (2); CASGID syndrome (2); ITM2B-related cerebral amyloid angiopathy 2 (1); neurodevelopmental disorder with cataracts, poor growth, and dysmorphic facies (1); cataract 47 (2); cataract 48 (2); foveal hypoplasia 1 (2); aniridia 1 (2); adult-onset myofibrillar myopathy 2A (2); Sengers syndrome (2); PHARC syndrome (2); congenital muscular dystrophy with cataracts and intellectual disability (1); cerebrooculofacioskeletal syndrome 2 (1); cerebrooculofacioskeletal syndrome 4 (1); neurodevelopmental disorder with microcephaly, cataracts, and renal abnormalities (1); 3-methylglutaconic aciduria type 7 (1); cataract 6 multiple types (2); cataract 34 multiple types (2); cataract 1 multiple types (2); cataract 27 (2); cataract 42 (1); cataract 12 multiple types (2); cataract 41 (2); cataract 13 with adult i phenotype (2); cataract 38 (2); cataract 36 (1); cataract 30 (3); cataract 11 multiple types (2); cataract 16 multiple types (2); cataract 15 multiple types (2); cataract 14 multiple types (2); cataract 5 multiple types (2); cataract 21 multiple types (2); cataract 10 multiple types (3); cataract 43 (2); cataract 45 (2); cataract 19 multiple types (2); cataract 33 (1); cataract 31 multiple types (2); cataract 9 multiple types (4); cataract 44 (1); cataract 22 multiple types (2); cataract 3 multiple types (2); cataract 17 multiple types (2); cataract 23 (2); cataract 40 (2); hereditary spastic paraplegia 9A (1); optic atrophy 3 (2); Ayme-Gripp syndrome (2); syndromic microphthalmia 2 (2); diabetic cataract (1); Martsolf Syndrome (1); senile cataract (18)
